Organism: Candidozyma auris
Source: Gene Ontology annotations
Aspect: biological process
Evidence codes: IEA electronic annotation

Genes annotated directly (2):
- CJI97_001558: acts upstream of or within, IEA
- CJI97_001130: acts upstream of or within, IEA

GO term: DNA replication, synthesis of primer
The synthesis of a short nucleotide polymer using one strand of unwound DNA as a template. The product is usually a RNA molecule between 4-15 nucleotides long that provides a free 3'-OH that can be extended by DNA-directed DNA polymerases. In certain conditions, for example in response to DNA damage, some primases synthesize a DNA primer.
Identifier: GO:0006269
Parent terms: is a RNA biosynthetic process; part of DNA-templated DNA replication
